hypotrichosis 8
Xenopus laevis, Alliance of Genome Resources disease annotations

A hypotrichosis has material basis in a autosomal recessive mutation of the LPAR6 gene on chromosome 13q14.2.

Identifier: DOID:0110705
Synonyms: HYPT8; LAH3; localized hypotrichosis, autosomal recessive 3; LPAR6-RELATED DISORDER
Parent terms: is a autosomal recessive disease; is a hypotrichosis
Evidence codes: IEA electronic annotation

Associated genes (2):
- lpar6.L (lysophosphatidic acid receptor 6 L homeolog): implicated via orthology, IEA based on LPAR6 (Hsa)
- lpar6.S (lysophosphatidic acid receptor 6 S homeolog): implicated via orthology, IEA based on LPAR6 (Hsa)
